GO term: podocyte cell fate commitment
Species: Danio rerio
Database: Gene Ontology annotations
Description: The process in which the developmental fate of a cell becomes restricted such that it will develop into a glomerular visceral epithelial cell. A glomerular visceral epithelial cell is a specialized epithelial cell that contains 'feet' that interdigitate with the 'feet' of other glomerular epithelial cells.
Identifier: GO:0072149
Synonyms: glomerular visceral epithelial cell fate commitment
Parent terms: is a epithelial cell fate commitment; is a glomerular epithelial cell fate commitment; part of podocyte differentiation
Aspect: biological process
Evidence codes: IGI genetic interaction

Genes annotated directly (1):
- foxc1a (forkhead box C1a): acts upstream of or within, IGI with ZFIN:ZDB-MRPHLNO-060626-6, ZFIN:ZDB-MRPHLNO-061111-1 PMID:21871448; IGI with ZFIN:ZDB-MRPHLNO-061111-1, ZFIN:ZDB-MRPHLNO-071107-2 PMID:21871448
